# mixed glioma

Organism: Danio rerio
Source: Alliance of Genome Resources disease annotations
Evidence codes: IEA electronic annotation

Associated genes (1):
- rtel1 (regulator of telomere elongation helicase 1): implicated via orthology, IEA based on RTEL1 (Hsa)

Identifier: DOID:5076
Synonyms: mixed gliomas; mixed neuroglial tumor
Parent terms: is a high grade glioma
